Tsg101 (tumor susceptibility gene 101)
Mus musculus, RegNetwork

Targets (34):
- Aatf (apoptosis antagonizing transcription factor)
- Cdkn1a (cyclin dependent kinase inhibitor 1A)
- Cep55 (centrosomal protein 55)
- Chmp2a (charged multivesicular body protein 2A)
- Chmp2b (charged multivesicular body protein 2B)
- Chmp4b (charged multivesicular body protein 4B)
- Chmp4c (charged multivesicular body protein 4C)
- Chmp6 (charged multivesicular body protein 6)
- Chmp7 (charged multivesicular body protein 7)
- Gja1 (gap junction protein, alpha 1)
- Gjb3 (gap junction protein, beta 3)
- Gjc1 (gap junction protein, gamma 1)
- Gjd3 (gap junction protein, delta 3)
- Gmcl1 (germ cell-less, spermatogenesis associated 1)
- Hgs (HGF-regulated tyrosine kinase substrate)
- Ikbkg (inhibitor of kappaB kinase gamma)
- Map9 (microtubule-associated protein 9)
- Mgrn1 (mahogunin, ring finger 1)
- Mvb12a (multivesicular body subunit 12A)
- Mvb12b (multivesicular body subunit 12B)
- Ndfip1 (Nedd4 family interacting protein 1)
- Nfe2 (nuclear factor, erythroid derived 2)
- Nr3c2 (nuclear receptor subfamily 3, group C, member 2)
- Ppp1cc (protein phosphatase 1 catalytic subunit gamma)
- Snf8 (SNF8, ESCRT-II complex subunit, homolog (S. cerevisiae))
- Stam (signal transducing adaptor molecule (SH3 domain and ITAM motif) 1)
- Stam2 (signal transducing adaptor molecule (SH3 domain and ITAM motif) 2)
- Tsg101 (tumor susceptibility gene 101)
- Ubc (ubiquitin C)
- Vps28 (vacuolar protein sorting 28)
- Vps37a (vacuolar protein sorting 37A)
- Vps37b (vacuolar protein sorting 37B)
- Vps37c (vacuolar protein sorting 37C)
- Vps37d (vacuolar protein sorting 37D)
